# dilated cardiomyopathy 1MM

Organism: Drosophila melanogaster
Source: Alliance of Genome Resources disease annotations
Evidence codes: IEA electronic annotation

A dilated cardiomyopathy that has material basis in heterozygous mutation in the MYBPC3 gene on chromosome 11p11.

Associated genes (1):
- MnM (myomesin and myosin binding protein): implicated via orthology, IEA based on MYBPC3 (Hsa)

Identifier: DOID:0081158
Synonyms: CMD1MM; Left Ventricular Noncompaction 10; LVNC10
Parent terms: is a autosomal dominant disease; is a Dilated Cardiomyopathy with Left Ventricular Noncompaction
